# regulation of mitochondrial depolarization (GO:0051900)

Organism: Rattus norvegicus
Source: miEAA, GO Annotations indirect mature

microRNAs (1):
rno-miR-1-3p
